normal histone H3-K9 methylation at centromere inner repeat during vegetative growth
Schizosaccharomyces pombe, PomBase single-locus phenotype annotations

A cellular process phenotype observed in the vegetative growth phase of the life cycle in which methylation of lysine at position 9 of histone H3 at centromere inner repeat regions is normal (i.e. indistinguishable from wild type).

Identifier: FYPO:0006683
Synonyms: normal histone H3 K9 methylation at centromere inner repeat during vegetative growth; normal histone H3-K9 methylation at centromere imr during vegetative growth; normal histone H3-K9 methylation at centromeric inner repeat region during vegetative growth; normal histone H3K9me at centromere inner repeat during vegetative growth; normal histone lysine H3 K9 methylation at centromere inner repeat during vegetative growth
Parent terms: is a normal histone H3-K9 methylation at centromere during vegetative growth
Child terms with annotated genes: normal histone H3-K9 trimethylation at centromere inner repeat during vegetative growth (1)

Genes whose perturbation gives this phenotype (2):
- chp2 (heterochromatin (HP1) family chromodomain protein Chp2): chp2delta (deletion, Chromatin immunoprecipitation experiment) PMID:19111658
- swi6 (heterochromatin (HP1) family chromodomain protein Swi6): swi6delta (deletion, Chromatin immunoprecipitation experiment) PMID:19111658

Further genes annotated to more specific terms (1):
- msc1 (Swr1 complex histone demethylase subunit Msc1)
